Set: A549
Species: Homo sapiens
Database: Harmonizome dataset Roadmap Epigenomics Cell and Tissue Gene Expression Profiles
Description: Human lung carcinoma established from an explanted lung tumor which was removed from a 58-year-old Caucasian man in 1972; cells were described to induce tumors in athymic mice and to synthesize lecithin. (BRENDA Tissue and Enzyme Source Ontology, BTO_0000018)
Set type: cell type or tissue
Association: gene-cell type or tissue associations by differential expression of gene across cell types and tissues
Measurement: gene expression by RNA-seq

High expression (1203):
AKR1B1, MKKS, TRIM16L, ATE1, B4GALT4, RAB10, METTL16, MORC4, HHIPL2, PARD3, UGDH, AMIGO2, ASPH, TRIM16, URI1, FBXW10, PRPF4, UQCRFS1, ZNF146, IBTK, VEZT, GSR, OSGIN2, AGFG1, POLR2C,
DDX42, TXNRD1, G6PD, MFF, AKR1C3, PON2, SRXN1, ATP6V1E2, VMP1, AKR1C2, IDE, RHPN2, PARN, LACTB2, GPATCH1, TRAM1, SOCS6, SPATS2, FAF2, DPY19L1, PGD, DDX23, RFK, HTATIP2, PDE8A,
CFAP418, CEBPG, TRIM6, ZNF507, SLC16A4, ZFAND6, FTSJ3, HEATR6, MED1, UBA2, TMEM106B, PAPPA, TAF1B, NUDT19, MEIOC, CYB5B, BABAM2, GCLC, TNFRSF1A, NCOR1, MCU, AKR1E2, TIMM50, GEMIN6, PTGR1,
GLI1, IFT81, COX15, GALNT10, RXYLT1, SEC23IP, TCEA1, DDX10, LCLAT1, AMZ2, RPE, TIMM10, NSMCE4A, FAABTP, ANKEF1, RNF145, ZNHIT3, DHX40, CTPS1, TSG101, RRN3, SLC30A6, DIABLO, AKAP10, ST20,
SUPT4H1, FAAP24, TSKU, ARPIN-AP3S2, VRK2, JKAMP, PRDX1, MARS1, TUBGCP5, MYO1E, PAQR5, MID1, PDCD5, PNPT1, AKR1C1, ATRAID, ALDH1A1, WDR35, PDE4D, SANBR, CCT7, POC1B, OCRL, FBXO22, FBXW11,
CSNK2A1, TMEM147, LRPPRC, ZP3, NEDD1, UBB, MRPL58, PDCD2L, P4HA3, USP40, IAH1, INTS2, COPS3, NARS1, LXN, ALDH3A2, ZNF30, SCO1, KTN1-AS1, NQO1, DERL2, EHBP1, L3HYPDH, KRT10-AS1, SPATA17,
MAP2K4, COQ5, COPZ1, SLC30A5, EMC7, MBTPS2, BDNF, TASOR2, RHOT1, KYNU, NF1, GCLM, ZSCAN32, FCF1, HYKK, LRP6, RNF135, POP4, METTL23, EFTUD2, HFE, PTPRM, SMAD2, MTIF2, METTL6,
RECQL, NCOA3, SPX, NOP2, AAGAB, KICS2, FGD6, PTRH2, HSPA9, IGFBP4, ZNF287, TTC27, OPN3, CTSL, NT5C2, BMPR1B, SEC23B, GTF2E2, ZNF780A, IARS1, DUSP12, MYEOV, STXBP4, SRP68, RAB1A,
ITGAE, RNASEH1, TBC1D5, ZNF623, CNIH1, PHKA1, ITGB1, PLA2G4A, AARS1, DDX52, FECH, EGLN1, EPDR1, NOL10, MAT2A, HARS2, COPB1, ACP1, FBXW10B, PTPDC1, ABCG2, PWP1, MED29, IFT56, DNAAF19,
RNF121, CRK, GOLT1B, FAM187A, THADA, SLC35B1, SMAD3, MLH3, ASXL2, ENOX2, GPN1, NDUFAF8, TRPC1, ULK4P3, ABCC2, PLOD2, TVP23B, ZNF343, AP3S2, EIF2B1, TMEM17, ANKRD27, IFT70B, TBCE, ZHX1-C8orf76,
NME1, DHX8, INVS, USP8, RAD50, PTER, THG1L, TRIM6-TRIM34, ASCC1, POLR2G, SMOX, TCP11L1, TMEM267, MTHFD2, TLCD1, UBQLN1, ME1, ZNF410, WDR43, GNL3L, SLC35B4, NXT1, ANKIB1, TRIM34, CHUK,
NIPA2, RPP38, BICC1, DNAAF4-CCPG1, TMEM65, AKAP12, RPAP3, SLC66A3, ACER3, DTD2, TMEM245, ARL13B, LRRC8D, DET1, XPOT, RNF111, ZNF45, PMEPA1, KCMF1, TXN, PDLIM5, MISO1, XRN2, SLC3A2, EXOC6,
DIS3L, UTP20, ERCC4, SLC25A3, SMG8, CDKL5, ERLEC1, PDZD8, DDX55, EIF2AK1, PNO1, CEP20, MTUS1, EFHB, NDUFS4, PSMD10, GTF2H3, CHRFAM7A, SMU1, PTCD2, ATIC, PFN4, TMOD3, SLC39A9, NUP88,
PRDX3, ANO6, TBC1D8, PTPN9, C5, BAAT, NAB1, PSMC4, DKC1, DCBLD2, PAF1, IFT70A, PIGO, SLC12A2, LRRC59, TRUB1, INTS14, DDX1, EFR3A, GRAMD1B, C8orf33, ERCC8, NCKAP1, CA12, ZNF449,
CCNB3, ZNF585A, DHX32, ZC3H14, CHURC1-FNTB, HIBADH, GLA, SLC7A11, KIF16B, NEIL3, IFT22, MCMBP, CPD, SPG21, ZNF225, JAKMIP3, KLHL5, LIMD1, SKIC8, KCTD15, UBC, NIF3L1, MCTS1, WWC3, ALKBH1,
ZFR, NCOA7, ASB7, NUP62CL, ANAPC7, UTP14A, B4GALT5, BLTP2, NEDD4, CSNK1G1, NIT2, HEATR5A, NIPA1, AMN1, RIC8B, ECT2, RBM28, FAM220A, NME1-NME2, NME2, XIAP, CLINT1, PEX13, FAM81A, RAD51C,
PRMT3, GPI, RAB5IF, NBN, GEMIN2, PUDP, SENP3, MAPKAPK5, CSTF2, SPICE1, BIRC6, ELP3, SPDL1, CLPX, UBE2Z, PIGF, ZBED5, MAFG, NRCAM, PLCXD1, YEATS4, ATF1, ZNF112, PAPOLA, MTHFS,
LSM14A, EXOSC5, AP1S3, CYREN, DHX57, ARL2BP, ZNF473, LINC02901, MRM3, LARP4, CDC27, PFKFB3, TEFM, RIOX2, LPGAT1, TIPIN, ALKBH2, ICE2, TNFRSF10B, SPTSSA, AQR, SYCP2L, TRIAP1, RPGRIP1L, HMG20A,
FBXO21, CLIP1, HILPDA, DARS2, NRBP1, PSAP, SOCS5, TMEM230, LRRIQ3, PIR, HEATR3, LRRC28, CNTNAP3, NUP107, CSGALNACT1, PPP2CA, SAT1, CSNK1G3, METTL15, C8orf76, TAF2, NSF, IMMT, COMMD10, CLTC,
SNAPC5, AEN, PSMC5, ALG8, NUP85, GPKOW, ADGRG6, PSME3, PSMD14, RARB, INTS7, PLCB4, VPS13A, CIAPIN1, PGBD4, HLTF, YIPF6, KCTD9, PUM3, VPS37A, GFM1, GTPBP4, ABRAXAS2, E2F6, MIF4GD,
STAM2, ANKRD40, PRPSAP2, SHLD2, SNX5, QNG1, ARMC1, PLS3, SLC35G2, DCLRE1A, GEN1, NUP35, ATAD1, NRP1, TSPAN3, WDR45B, PSMD11, FARSB, PHKB, THUMPD3, LIF, SEPTIN2, TATDN1, NPHP1, ZNF461,
ERI1, ABCC4, KLHL12, KIF18A, UEVLD, TM4SF1, GOLGA8J, PTPN11, WDR11, RDX, LDHB, TAF9, KIAA0319, POP5, AGK, NOL11, EIF2S1, PRPS1, NPTX1, LRRC23, POLR1B, DUSP5, CDC73, UGGT1, F2RL1,
PHF20L1, FBXO17, MRRF, STARD3NL, SMC6, RBBP7, GLOD4, RUNDC1, METTL2B, STAT1, NABP2, TFB2M, ABCC3, NT5C3B, LGR4, MET, PLEKHH2, CPSF2, MGST1, PSMB6, YAE1, C2orf76, GLCE, TTC5, AMDHD1,
TBK1, ATG16L1, TLR6, FAM120AOS, MRTFB, AP2B1, SPTLC1, ZC3H15, ATP6V1C1, CCT2, GNPNAT1, HYLS1, DCDC2, CCDC47, DDX59, HGD, RND1, TSNAX, TMEM185B, C1QBP, ANXA7, DSN1, TAX1BP1, TRMT6, CMTR2,
RAN, CDC23, LIPH, UBLCP1, PRKDC, IL15, HECTD1, MLH1, GLE1, TIGAR, ABITRAM, AHCYL1, DNAJC12, F2RL2, SPR, ULK4P1, FBXO36, MED31, KIFC3, POLK, DPY30, NUDT5, PLS1, LARP4B, SDF2,
MED13, CHMP3, PRELID3B, STEEP1, GNB5, SLC25A14, SENP1, PCED1B, MKLN1, RAB11FIP2, SNAPC1, STX8, SHCBP1, SCN9A, ZYG11A, SLC4A7, MAP3K15, PAFAH1B1, CYP26B1, TNPO1, PIGW, ARHGAP12, TRIP4, PDZD11, RDH10,
DCAF13, DNM1L, PKM, CCT6A, ABTB3, AGA, DGUOK, MTRR, YME1L1, EDN1, EXOSC2, SBNO1, POLE3, THAP10, TTC8, CHCHD4, MED13L, UBE2A, PSAT1, MAGOHB, PA2G4, PRPF8, CMTM4, NEDD9, TPI1,
FBL, CRNKL1, RBBP9, SLC26A2, SEC23A, POLR3C, AGPS, RNF20, UTP18, HINT1, SRP54, MOSPD2, NR3C1, QTRT2, AP3M1, UBE2G1, BCAS3, NUP98, RNF13, AIMP2, ZBTB38, ERMP1, ANKFY1, PIGC, TPRKB,
SGPL1, ZNF260, STOML2, LSG1, ANKUB1, LTAP1, EID3, PSMD5, C17orf75, ANAPC11, GFM2, PHB1, RHBDD1, C1GALT1C1, NME7, PRC1, NDUFAF7, RUVBL1, NOP56, GTF3C3, CLIP4, CHMP2B, ST3GAL5, NUP37, ZNF595,
CEP55, SLC47A1, NOC3L, CCZ1B, BECN1, SLX4IP, DDX46, TIPRL, B4GALT1, PSMB7, MAP7D2, PDGFRL, CCDC144A, ZNF567, HACL1, ARMCX5, ANKRD18A, TIMM23, TOMM5, DENR, LACTB, NETO2, NTN4, RNLS, POT1,
TRIB3, CCDC121, BRCA1, JADE3, THOC2, YBEY, DENND5B, TIMM23B, TSPAN15, CDKL3, ADAM9, RPA1, ITGAV, PTP4A1, TCTN1, TMED2, CCT4, MTFMT, PLEKHA3, SNRPB2, ANKRD31, CARS1, FEZ2, CRIM1, PREPL,
SEC11A, KRIT1, EIF4A3, NANP, HPS3, SRC, MED11, ANAPC1, IFT88, APMAP, SSRP1, C5orf15, RBBP5, NEK11, PRPF3, GLRX, FIGNL1, SCFD1, ELAC2, TFCP2, AK7, ACLY, COG2, ELP5, AHI1,
ACBD5, TMEM248, TGFBI, NFAT5, ACOT9, CHRNA5, EFL1, ZNF585B, WDR5B, WWC1, LRP12, CALM2, ZNF280C, NLN, DYNC2LI1, IGF1R, ASB9, WDR75, ZNF230, INTS10, MYNN, PGM2L1, CRYZ, SNF8, SLC38A6,
METTL2A, LRRK2, BFSP1, TSTD2, YWHAQ, LDAH, SULT2B1, MCM8, RSL24D1, ETAA1, CHIC1, GTF2H2C, PDS5A, HKDC1, GALC, TBC1D20, TSACC, DYRK4, PARPBP, SDHAF2, ERCC3, COCH, PPHLN1, BMP6, FBXL4,
HJURP, RABIF, ALG2, AOPEP, DOCK5, LANCL1, ANTXR1, HDDC2, TRMT61B, KRT18, POLR3F, ZBTB41, UNC50, CEP120, UIMC1, SLC10A4, JADE1, ERAL1, NFS1, GPR107, CCT3, VCP, ADAM32, CNOT1, PTCD3,
ADGRG2, ATG101, GNE, FRK, SLC25A43, SGCE, FLNB, VPS54, PUS1, ZDHHC4, VMA21, PDF, BHLHE40, ULK2, XPO7, GPAT3, DCAF12, CDKN3, TMED3, CHMP5, DAD1, BET1, AGGF1, UTP15, USP3,
SNX17, COL5A2, POC1B-GALNT4, ALG10B, TBCB, UBFD1, CKS1B, TXNDC17, FASTKD2, TNFAIP2, HACD2, METTL1, ARIH1, THAP1, GPD2, PIGB, ACTR6, GALNT4, LDHA, TSN, PSMA4, TNS3, NUP160, PCDH9, POC5,
TMX2, MCFD2, SNORC, GLRX3, PROCR, TRPM6, RSPH14, PARP4, GATC, AGBL2, IFT74, SMC1A, MAK16, FAM24B, CLDN1, DDX47, METAP1, UBXN2B, ZC3HAV1L, DDX31, PCLAF, IREB2, DHRSX, PCGF1, DPH6,
STX2, TARS1, ZNF480, ZNF558, VIRMA, HAT1, GARS1, FBXO43, ALCAM, TSEN15, TMEM126A, KDM5A, FASTKD3, PUS7, IRAK2, ZNG1E, CCDC87, THAP12, WASHC4, PSPH, GPR135, MCCC2, GALK2, SYT15, GEMIN5,
KIF23, BCDIN3D, GPATCH2, TMEM168, DNAJC9, UTP6, STAMBP, SRSF1, ZWILCH, HEXIM1, BUB3, BRCC3, ANKRD42, LRP11, ETNK1, TEX9, FOCAD, PJVK, CISD2, NTAQ1, UMPS, HERC4, PRKCA, DPP8, GZF1,
ATP2A2, TSEN2, RIPK2, CNOT7, CES1, PDGFD, ATP6AP2, AOC2, RALGAPB, ITFG1, NKAP, SNRPD2, SBF2, TMC7, PSMA1, RNF170, BANF1, ARL6, ZDHHC21, TIMCC, ETFA, PSMA3, ZDHHC13, ECD, SLC9A2,
SHLD1, RRM2B, TRIP12, RPH3AL, CRIPT, CENPN, MMP24, RARS1, SPIN3, PBK, PTBP3, RTTN, RAB18, IL13RA1, NUP133, PLCE1, PTGS2, LIG3, CHAC2, C5orf34, M6PR, EIF4A1, SCYL2, MORF4L2, CAND1,
DPY19L4, CCT5, ATP2B1, FNTB, RAD51D, ORC4, TRIM37, RNF34, TTLL13, ABCB7, NSMAF, KATNBL1, ABHD4, AHSA1, EIF3M, GALNT7, ZNF569, GNA13, INIP, PTPN12, ATP5F1EP2, OSMR, VDAC3, ABCC1, DENND4C,
ANAPC5, P2RY6, TXNDC12, ZKSCAN5, GDE1, UTP25, TP53I3, BLTP3B, MANBAL, NLRP2, DLX4, MIS12, USP9X, IMMP2L, CHD9, DHX33, SEMA3C, H2BC18, CFAP69, PTPRJ, AP3B1, ATR, TGOLN2, BBS4, ARL14EP,
GOSR1, TANGO6, ACOT4, UCK2, DNAJC24, PSMB3, FANCC, NAA35, ZBED6, PHAF1, POLR3D, IDH3B, RABEPK, EEF1AKMT3, CGGBP1, TMCC1, BNIP2, IKBIP, ATPSCKMT, TOGARAM1, PECR, AKIP1, TMBIM6, FBXO28, MAP4K3,
POLR2K, MACIR, OXSM, PNMA2, CAPS2, ATP7A, PRKAR1A, PSENEN, CNOT10, PACSIN2, RAD54B, DMXL2, HMGB3, IMPA1, ZNF573, AIFM1, CHM, GCFC2, MAML3, CHRNA7, SLC35E3, NAA20, ZMYND11, STAMBPL1, USP34,
LAS1L, ZNF181, CCDC34, TOR1B, GOLPH3L, SNRPB, SLC23A2, NAA25, WDR12, MOB4, FAM91A1, STAT4, C10orf88, GGNBP2, ME2, FAR1, CPNE8, ERLIN1, SMIM15, TRIM9, TRMT2B, CKAP5, NRP2, DNAH7, GALNT14,
MAPK9, SRP9, NDUFA9, TRPM7, ELP1, UCHL1, VPS25, ADPRHL1, COX6A1P2, ETF1, FANCI, TMEM68, NPLOC4, TALDO1, RFC5, GXYLT1, EDA2R, SOS1, NUDCD1, DNAJA1, GLS, PUM2, ZNF383, DCBLD1, TRMT11,
AGBL3, DNAH14, NSUN2

Low expression (1017):
ZNF785, ZNF788P, ZNF701, ZFP69, SPATC1L, PRDX2, ZNF763, ATAD3B, ZNF347, ZNF320, ZNF808, ZNF816, ZNF501, ZNF253, ZIK1, SAMD10, ZNF440, ZNF660, ZNF441, ZNF83, ZNF93, ZNF486, ZNF709, MAN1A1, ZNF321P,
TRIB2, ZNF429, MBNL3, CCDC152, ZNF665, BAHD1, ZNF700, ZNF20, XKR6, ZNF91, CHST2, ARMCX2, ZNF154, SLC15A3, ZNF649, KRABD1, C16orf86, ZKSCAN7, MAFB, SMARCA4, ZNF844, CXXC1, ELL, FAR2, NAALADL1,
PPP6R2, C19orf25, NEGR1, C1orf54, EVI5L, ZNF577, CC2D1A, FYN, S1PR1, EIF3G, GNL1, POLR2E, GTPBP1, MMP23B, KDM4B, HDAC5, PISD, SATB1, LURAP1, ATG4D, NISCH, RGL2, ANKRD35, ENG, SYN1,
ZNF135, DNALI1, WDTC1, ZNF334, DMD, GYPC, RNF126, REXO1, MAP2K7, BAP1, BABAM1, CSNK1G2, PIAS4, FBXL12, ZNF44, TNK2, ZBTB22, PRKACA, TRMT2A, AMOT, INTS11, BEX1, VAMP5, MEPCE, RIPOR2,
C1orf50, SSBP3, VILL, CACTIN, MTCH1, GLYR1, GAS1, RNF31, TSHZ2, ZNF578, UBE2J2, PABPC4, DAAM2, MVD, GPX7, SGSM3, ZC3H7B, MLLT1, GPSM3, ZNF737, MAPK3, FAAP20, PHYHD1, CUTA, TSC22D4,
HLA-DPB1, LSS, MED15, SUGP1, OAZ1, SLC43A3, PML, EFEMP2, MIB2, TBCC, BRME1, FKBP8, SLC27A3, FOXO4, PHETA2, ZNF790, SHROOM4, DOT1L, PLEKHM2, MAP2K2, BCL7C, ZNF521, PLEKHJ1, CDK14, USP20,
CDO1, ZNF781, CTBP1, TMEM259, MIIP, KLHL26, SLC44A2, NLRP1, KLHDC3, TIMM29, NDUFS7, MPC1, GNAI2, SLC66A2, H2AC8, B3GNT8, ZDHHC8, TJAP1, SIN3B, WDR24, DVL3, LRCH4, CENPT, ZNF610, DERL3,
TXNIP, ADAMTS4, STK40, FHL3, LRSAM1, AP1B1, SH2B1, SREBF2, FEM1A, PIN1, FABP3, TLE3, AASS, MAU2, ATP8A2, SNAPC4, GPR173, SLC1A3, DCAF15, EEF2, GMIP, FAM193B, PHF1, ANKRD65, CLPP,
MME, SSBP4, SAP25, SEMA6A, DNAJC4, YPEL3, BSDC1, ATP5F1D, EIF4EBP2, CRTC1, PSTPIP1, ANKRD53, ZSCAN30, PFKL, MARK4, PIM3, IFITM3, AHDC1, HDAC10, MIGA2, DNM2, TSPYL4, ZNF85, GGA1, WIZ,
RAMP1, TMEM25, DNAJC15, TAB1, STK11, ZNF836, GCDH, GPM6B, SV2A, DGKZ, RFXANK, CDIP1, YJU2B, LOXL3, ABHD17A, ZNF385D, MMEL1, PDZD2, RAC2, SYNPO2L, KHSRP, CRY2, NAALADL2, LYPLA2, ISG15,
IRAG1, FZR1, CSNK2B, ATAD3A, SEMA5A, ZNF528, GAK, RAVER1, H2BC8, PIP5K1C, LMO2, RTL10, ACAP3, PCYT2, RHOT2, ZMIZ2, DUSP22, SLC25A42, MVB12A, RING1, EGFL8, SERHL2, GATAD2A, BRD1, RUNDC3B,
PLXDC2, CSPG4, INTS6L, PPP1R12C, CYB5R3, YIPF2, ARFGAP2, BEND5, DUOX1, CACNA1F, CITED2, MED16, CPVL, BEX4, GYS1, BST2, ZNF653, CHERP, HLA-DPA1, SKI, MXRA8, RAB40C, SAMD1, PEX14, TRIR,
EHMT2, XAB2, SCX, CTBP1-DT, ZBTB7A, ZNF468, DGCR2, ABHD16A, ANKS1A, RCBTB2, RENBP, SH3GL1, HMG20B, GRK2, PDLIM4, APBA3, DVL1, GNB2, CHADL, RNF208, TSTD1, RANBP3, IGSF8, GTF2F1, PPARD,
MAPK8IP3, CDAN1, RFX1, FAM193A, HEPH, PSTPIP2, SCAP, UPF1, LDLRAD2, SBF1, P2RX7, ZNF554, JMJD7, CDYL2, ADD1, ALKBH7, TELO2, MCC, LZTR1, TMEM240, R3HDM4, ADPRS, ZNF414, NFKBIL1, ELAPOR2,
ZNF22-AS1, WDR83OS, ZNF197, ZNF493, MED26, SLC66A1, SLC38A5, SH3BP1, ROGDI, ZNF681, ZBTB48, RALGDS, ZNF541, SH2B3, LRRN1, FAM117A, CCDC28B, ACAP1, PBX2, TUBGCP6, CELF2, HECA, RALY, TMUB1, CD4,
NOTCH1, CLCN7, CCDC116, LOXL1, ZNF628, SLC13A3, GLI3, BCR, ATF6B, ATP13A1, KCNMB4, CTNNBIP1, EVL, MGRN1, C22orf39, FAAP100, ALKBH4, CYRIA, DEF6, HACL2, OXCT1, CARM1, GUK1, BORCS8, MUS81,
TYK2, PRRC2A, TRMT1, GPANK1, BAG6, STAP2, PSD, FXYD1, TRABD, TMEM134, AMDHD2, SHF, RFNG, RANBP9, MAN2B1, ARVCF, SDCBP2, OGFR, SPSB3, LIMK2, ABHD8, EPHA1, NCAM2, TEKTIP1, JMJD7-PLA2G4B,
SLC7A8, SIDT2, POLG, ARMCX1, TBC1D17, ZNF512B, YJU2, SLC25A29, AUTS2, MOSPD3, ATXN7L2, SNAI3, TMEM8B, FMNL3, NACAD, INO80E, MPND, FBRSL1, TJP2, VEGFB, ZNHIT1, PLXNA3, ZBTB17, SLC49A3, TRAPPC5,
ELOA, AP5Z1, HLA-C, CKMT2, SH3RF3, SPOUT1, ZFPM1, ZNF76, SNX32, IFITM1, PCYT1B, SEMA4A, PCBP1, GFER, MACO1, TMEM86A, DAXX, SOCS1, EMILIN1, METRNL, PLEKHO1, PRR14, TMT1A, VWA5A, IVD,
EDC4, STUB1, MAP1S, POM121, SCAMP4, POFUT2, RAB11FIP3, ZER1, DCHS1, PRDM2, ABCD1, FAXDC2, DRAP1, SLC25A23, ZBED10P, ZNF132, PARP10, C11orf68, TRAPPC14, BBLN, ALG12, PTGER3, CBFA2T3, ST6GALNAC6, ESS2,
RASL11B, PLEKHO2, NCAPH2, PAG1, SLC25A1, COPE, IQSEC1, BRD4, POLM, CPTP, PER1, PTPN23, PRKG1, B3GALNT1, VPS4A, TMEM200B, MYO9B, APOL3, NAA80, CAPZB, LMF2, SLC12A9, PCOLCE, ARL10, KLHL21,
GRAMD2B, FREM1, SCAF1, SIRT6, C3orf70, PRUNE2, TBC1D10B, CHKB, PTOV1, LCAT, RAB11B, ATP6V0C, SLC25A34, MEF2B, PCSK7, GPATCH3, ELK1, DAZAP1, MAPKBP1, MAZ, PNPLA6, MMP19, ATG2A, DYNC1I1, RABL6,
TSC22D2, DGCR6L, LTC4S, HSF1, SLC39A13, HDAC9, PCBP4, THBS2, PACS2, GUCD1, LANCL3, MMP25, ZFP2, SDC2, CORO7, IP6K1, MBD3, MOCS1, DIDO1, RASL10B, TRPS1, PANK4, AKAP8L, TCEA2, SLC25A18,
ENPP2, GNG7, ZNF382, CYP27A1, SRF, DNAJB5, ZHX2, GLUL, CFAP410, FBRS, MTHFR, FRY, PLA2G4B, PARP8, DTNA, HYI, CORO1A, SF3A2, MXD4, CPAMD8, WASH6P, FAM184A, WHR1, ZNF345, HOOK2,
GET4, RORA, GIGYF1, ZSCAN18, PPDPF, SCAND1, SMIM10, SBNO2, MNMIP1, PLEKHA4, TRIM39, RNF220, ACOX3, TAF1C, SNX21, MAP7D1, SPON2, TPRN, CIC, TAMALIN, CSNK1E, DLL1, ZNF764, NCLN, PCDH12,
TTLL12, PI4KA, NAPRT, PGLS, CCND2, RBM38, P2RY11, GCAT, ICAM2, SCYL1, SLC2A10, ZNF880, ZNF506, ADARB1, SH2D3C, ST8SIA5, BCL11A, MEF2C, WDR83, ENKD1, ZBTB46, MED25, PIK3R2, CHD4, NCK2,
UBXN6, COL9A2, SLAIN2, DRD4, SEPTIN1, ACTN2, NPL, TBC1D10C, SDK1, ING1, CDK9, ZNF793, KIF26B, ENTPD3, OSBPL2, WBP2, XAF1, TNPO2, NELFA, MIDN, MNT, RAPGEF1, EMD, CDKN1C, ATP5IF1,
SGIP1, RIPOR1, ATP13A2, ARID5A, SH3BGRL3, RNF114, DNAJC17, SDF4, C1QTNF4, RAB43, ARHGDIA, BICRA, ZNF358, MIMS2, ZYX, SETD1A, MED28, HIRA, DLGAP4, SMAD9, TECPR1, THEMIS2, FTCD, THYN1, FOXN3,
MUM1, ARLN, TNFRSF1B, SYVN1, CHN2, PLCB2, ALDOC, PNPLA2, ARMC5, MTA2, ACTL10, HMGN2, PLA2G15, PURB, FARSA, VARS2, RAD23A, RADX, JAM2, INKA1, A2M, CTNS, ACTR1B, EPHB6, RABEP2,
SRSF4, INSIG1, NEFH, TESK2, SLC37A2, HLA-B, UBE2D2, SETD1B, HS6ST1, FNIP2, RARS2, ARHGAP33, TRIM62, ARHGAP6, MX2, PCGF3, ARID1B, ZNF362, AP3D1, CSK, LZTS2, CROCC, FSCN3, MIER2, AARS2,
ZFAND3, TPRG1L, KXD1, ATAD3C, PKD1, TMTC1, FOXO3, SLC27A1, SGF29, CCDC61, CLCN6, UCKL1, RBM15B, PRXL2B, ARHGAP4, SH3BP2, DGKQ, SH3GLB2, CYP21A2, SLC17A9, NOXO1, BRD9, ADAT3, BCL2, ACP5,
GSTM1, NDUFA11, C6orf47, MAPKAPK3, TCF3, EIF3F, FUT5, CCDC32, FAM131A, SMPD1, DDA1, THAP3, SNCA, HK2, AXIN1, KCND3, TRIM2, GSTM2, KCTD12, AFF3, FLT3LG, MBD1, UBA7, OSBPL5, ZC3H4,
PELI1, FPGS, CDK18, CEP131, MTURN, CACNA2D4, ZNF710, CAMK4, PAXX, NCKAP5L, GGT7, TBC1D22A, IFI6, S1PR2, GALNT3, CIRBP, PAOX, SLC9A9, RAPGEF5, TNRC6C, HECTD3, GPC3, TMEM201, VPS9D1, DLGAP3,
SCARF1, IFITM2, AGER, ANXA6, MAST3, ASB6, TMEM129, SLC25A25, KCNAB1, BTBD2, MTSS2, RPUSD1, IFFO1, APOBEC3G, MCTP2, CCDC124, TNFRSF4, UBE2Q1, NPIPB3, ZNF646, RGS12, ALAD, CPSF1, KRI1, PNKP,
NSMF, PLCD1, TEF, CCS, NDUFA7, TRIM8, POM121C, GPR137, DVL2, CPNE5, PHRF1, GJC2, TAOK2, IZUMO4, IRF7, SMG6, SLC75A1, ZFP36L2, USE1, ADAMTS1, ZC3H3, PIP5K1B, SLC35E2B, ASPSCR1, GAB1,
CLEC11A, SELENOP, PGAP6, SEMA7A, ZNF777, DAP, SLFN12, SMG5, TNFRSF6B, FAM110B, PRKD2, TSC2, TMEM63A, KLC4, FLYWCH1, SERF2, MMP14, KLF8, CPED1, H1-10, SLCO2A1, CD93, GZMM, FILIP1L, ADAMTS14,
HIF3A, UBE2L6, ACO2, ZCCHC14, FEZ1, NUDT16L1, SAMD14, ILDR2, PHF13, REX1BD, ABAT, TRIM39-RPP21, UBE4B, RBM10, MAPK13, MBD6, SYNGAP1, TBC1D1, GNAS, NUBP2, WWP2, PLAG1, NDOR1, LAMP1, SURF6,
SORBS3, MVK, ANKRD11, HDAC7, VWF, PLEKHG5, GAL3ST4, AMT, MICAL1, CTF1, CD79B, PUSL1, CTDP1, CD82, CHRNE, TBC1D22B, GAA, TOX, BBS1, INTS1, ZAP70, MTSS1, ARHGAP1, NR3C2, PPP1R37,
PPP1R35, UST, E4F1, TPST2, CRTC2, INPP5E, PIGQ, DUSP7, PRKRIP1, ADCY2, FRS3, RNF168, TMEM121B, TBKBP1, SSU72, FOXP4, L3MBTL4, TOM1, TSNARE1, RPAP1, ITGA9, RRP1, SERPING1, SPRY1, CEL,
SMAP2, NEU1, PEX26, PNMT, RREB1, NAB2, GTPBP6, RAB3A, CCNI, TOR2A, NRXN2, DNAJA4, ZNF213, C6orf136, CHMP1A, KRABD3, PLTP, PRR12, KDM8, MCOLN1, RNF11, GPAA1, GATD3, TCF7L1, ZNRD2,
CNKSR1, STMN3, ZNF600, SMDT1, RARA, ARHGAP17, ISY1, CMKLR1, LAMTOR1, RASA4, GGN, CMPK2, ARID5B, SIK3, MTRES1, H3C4, EXD3
